Organism: Homo sapiens
Source: ChEA3, GTEx co-expression library
Content: the 300 genes whose expression follows the factor's most closely across GTEx samples

Co-expressed genes (300):
TNKS, CPEB1, IPO13, IGSF11, C10orf90, ULK2, JAKMIP3, FSD1L, PACS2, KIF6, SIRT2, OTUD6B-AS1, MEGF10, IQCK, FMNL2, LANCL1, CEP97, MVB12B, GET1, SLAIN1, CCP110, TTYH2, SVIP, LLGL1, CASC2,
PEX5L, CCDC88A, FAM222A, SPAG9, C22orf46P, HDAC2-AS2, DNAJC18, KLHL32, NKAIN2, ZCRB1, NKX2-2, FAM161B, CBX1, CPEB1-AS1, LINC00882, CNTNAP4, TCFL5, GPR37, DSCAML1, SCAPER, APLP1, ZFYVE16, FAHD2CP, CNTN2, TARS3,
LRRC63, ZNF610, MAP4, SH3GL3, DNAL1, STAT6, TMC7, QKI, FAM149B1, SYNJ2, NACAD, ZNF569, DPYSL5, CTNNA3, MOG, SAP18, FAM169A, NEK4, GPR62, THAP9, ANKRD40, PRRG1, BDNF-AS, ERMN, SPAG16,
GPRC5B, HINT3, MARCKSL1, DZIP3, FEZ1, PLEKHB1, FAM161A, C16orf46, SPOCK3, CLDND1, TMEM144, NAP1L4, PLP1, AGPAT4, RPRD1A, AMZ2P1, AZIN2, ZCCHC17, EVI5L, TBC1D12, OTUD7A, ADO, UGT8, RABEP1, MTCL3,
THAP5, GPM6B, ETFRF1, DPY19L2P3, MAG, HDAC11, TEX2, SENP2, CARNS1, MOBP, TMEM151A, TMEFF1, BBS5, MAP7, CASTOR3P, KIF1B, TRIM2, RFTN2, DIS3L, FAM120C, LINC00609, ANLN, PAXBP1-AS1, MPP2, MBP,
TULP4, COLGALT2, ST18, MTURN, KCNJ10, RND2, NIPA1, YWHAE, LMLN, PACRG, LYRM7, LMCD1-AS1, RNF220, TOGARAM1, EXOC5, SEC14L5, FBXW11, TRIM41, HAPLN2, PAAF1, PCYT1B, EXD2, DNAAF9, CLASP2, ACBD5,
LINC01630, NORAD, ZNF415, PAIP2, LYRM2, BCAS1, SLC35A5, ASB1, ABCA2, IFT38, VAPB, ZNF583, GDF1, LINC01285, SPIRE1, PRR18, COA5, AKTIP, ZFR, ACYP2, SUGT1, PACC1, LANCL2, PKP4, AMER2,
PAQR6, LINC01445, ATAT1, RUFY3, HDHD2, TSN, SLF2, FAM13C, ZNF664, DBNDD2, IQCE, IFT80, LINC03122, CHADL, CNP, SEPTIN8, MAP6D1, MMD2, NKX6-2, PHYHIPL, ZNF536, TMEM229A, SIK3, ZKSCAN2, FRMD5,
CCDC181, METTL6, PAQR4, TMTC4, KIF3A, SLC4A8, DNAJC27, LRRC23, CFAP263, ENOPH1, ANKS1B, WDFY3-AS2, LINC01102, CASD1, PEA15, CNDP1, SCD5, ZNF667-AS1, DCTN4, SCRN3, MIGA1, HBS1L, USP46, C12orf76, TMEM278,
NUDT3, TTBK2, AMZ2, BHLHE41, SPATA2, CLCN4, SRP14-DT, ZFP28, HSPA2, TRADD, PSTK, CFAP126, CDH20, HTATSF1, PCDH9, RPS6KC1, SPAST, CEP170, WSCD1, FAM228B, LINC01877, SEC61A2, CDK18, STMN4, LZIC,
KIAA0408, PPIL6, VBP1, RIPK1, TP53INP2, CLIC1, SHTN1, AP2B1, NEK11, MRFAP1, HIPK2, TP53TG5, TTLL9, CCDC90B, CDKL3, ADORA1, TRIM23, OSBPL1A, MTMR10, MTMR7, BMI1, RNF141, IFT22, FAM47E, PTPN11,
TRAK2, SKP1, PCDHA1, CTDSP1, IFT46, CKAP5, FAM168A, DNAJB2, IGIP, ZNF853, CA14, APPBP2, LINC02226, TTLL11, KCNH8, RNF135, KPNA5, MFAP3L, RTL6, POU3F3, TMEM42, PAQR8, CABCOCO1, STMN1, DNAJC6

Transcription factor: ZNF713 (zinc finger protein 713)
